# resistance to chemicals: decreased (Honokiol)

Organism: Saccharomyces cerevisiae S288C
Source: Saccharomyces Genome Database phenotype annotations

Genes whose perturbation gives this phenotype (2):
- HOG1 (mitogen-activated protein kinase HOG1): null, classical genetics, honokiol (16μg/mL) PMID:29165856
- SOD1 (superoxide dismutase SOD1): null, homozygous diploid, hypersensitive PMID:29165856

Parent terms: is a resistance to chemicals: decreased
